Pseudomonas syringae: curated Gene Ontology annotations
Source: UniProt-GOA
Evidence codes: IPI physical interaction

identical protein binding (molecular function, GO:0042802)
- repA (Initiator Rep protein WH1 domain-containing protein): enables, IPI with UniProtKB:Q52546 PMID:17959784; enables, IPI with UniProtKB:Q52546 PMID:25543255

protein binding (molecular function, GO:0005515)
- avrRps4 (Avirulence protein): enables, IPI with UniProtKB:P0DKH5 PMID:24744375
- avrP (Avirulence protein): enables, IPI with UniProtKB:Q40234 PMID:17694048
